Organism: Homo sapiens
Source: ChEA3 tissue library, adipose
Content: genes co-expressed with the factor in samples of this tissue

Co-expressed genes (299):
PARGP1, TAOK1, TUNAR, SLC71A3P, ADAM20P1, NBPF1, KIF27, BMS1P2, RRN3P2, AC093642.5, ALG1L2, FER1L5, RP11-506B6.7, PKD2L2, OR2A1, POLR1HASP, RP11-295P9.13, SERTAD4BP, CASP8AP2, CC2D2B, NFATC3, CSPG4P10, RP11-574E24.3, CPSF1P1, SUGT1,
RPL23AP18, RP11-353N4.5, CD99P1, AF011889.5, ANKRD20A5P, TAS2R12P, ZNF718, AC007875.2, RP11-381O7.3, SUGT1P3, KCNJ13, LINC00674, BMS1P4, GUSBP2, BMS1P17, LRRC37BP1, CCDC196, SYT16, PRSS51, CTNNA2, ZC3H10, RP11-458D21.5, PDPK2P, VSTM2A, NKAPP1,
ZC3H12B, RP3-449O17.1, RP11-119D9.4, RP11-23J9.7, SMIM31, RP3-454G6.2, FBXL13, DUXAP9, RP11-885B4.2, CTB-167G5.6, CCDC150P1, ENPP7P1, RPL23AP64, ASXL3, CFAP47, SPDYE1, OR52H2P, ZNF839, RP11-495P10.10, EEF1DP7, AC129778.2, RPL23AP11, BP-2171C21.2, MGAM2, SCN1A,
RPS10P14, RP11-403I13.4, OR51K1P, KRT18P60, KCNJ10, RSU1P2, BMS1P22, RP11-433C9.3, CEP164P1, CARD14, RP11-100G15.12, ARHGEF38, RP11-686G8.1, ZP3RP, AC000095.12, SERPINA15P, SERTM2, CTD-2207L17.1, RP11-330M2.4, ANKRD18A, UBE2Q2P6, CDH9, CSNK1G1, AC092835.2, YTHDF3,
CCDC175, RP11-508N22.9, RP11-848G14.2, ALPP, SDHAP1, RP13-210D15.4, TIRAP, MALRD1, GPR79P, RP11-507M3.1, SPINK7, RP11-6B6.3, UBE2L2, RPL13P6, BMS1P7, STPG4, ENPP7P4, GLUD1P2, TMEM191C, CTXN2, CTD-2666L21.1, AC009120.3, OR6F1, AC004381.8, CLVS2,
RP11-741G21.1, CYP4A27P, RP11-403I13.9, RP11-755J8.1, ACKR5, CYP4A26P, RP11-382B18.5, RP11-697N18.3, ANTXRLP1, RP11-84A14.6, RP11-236F9.2, DPPA2P4, AGAP13P, PFN1P4, RP11-848P1.9, SHISA6, AC016582.2, MRPL35P3, TRIM26BP, HNRNPA1P7, RAB40AL, AC006116.20, RP11-43F13.1, RP11-613H2.1, DEFB109B,
PTP4A1P6, ALPI, LCT, CTC-295J13.3, CTD-2285G11.1, GRM5, AP005242.1, UGT2B17, CEACAM20, RP4-533D7.3, ADAM21, ANKRD18CP, RP11-346M5.1, GJA9, ZNF839P1, C3orf85, CSPG4P11, HSD3BP4, SLC39A12, TRGV1, RP11-343C2.7, LGALS9DP, ANOS2P, RP11-15B24.3, FUT4,
SPDYE18, XX-FW81066F1.2, RUNDC3A, PPP1R2P1, CPLX3, RP11-303G3.6, SIGLEC11, CTD-2313N18.7, PFN1P3, RP11-402G3.3, MATN1, FAM25A, RP3-465N24.5, INHCAP, RP13-210D15.9, CLCA4, SI, COX7BP2, RP11-481L19.3, GLUD1P6, KRT18P7, RNASE7, HCG22, RP11-401E9.3, RP11-1223D19.1,
RP11-407P15.1, SEPTIN14P19, RP11-586K12.13, ANKRD20A1, HSFY2, ANKRD62P1, RP11-123K3.4, PARP4P3, SIGLEC22P, RP5-937E21.8, CALML3, RP11-77K12.5, RNY4P13, OR2A42, RP11-184J23.2, CTD-2547E10.6, RP1-37E16.12, PDE4DIPP4, KRTAP5-2, BRINP3, RP11-404P21.9, RP11-672F9.1, LRRC7, RP4-614O4.11, RPS21P4,
RP11-454P7.3, RP11-402G3.5, HMGN2P27, SPTLC1P1, MRPL42P4, AC005779.2, PGBD4P3, HAPSTR1, HMGN2P35, ZNF705A, ENPP7P3, GLYCAM1, AC007272.3, AF001550.9, KRT18P12, RPL23AP34, ARSLP1, DEFB109A, ACSM4, RP11-392E22.5, TRIM31, NBPF5P, IFT38, PTCHD3P1, CHRM1,
FAM91A3P, RP11-474N8.9, AMZ1, FAM3D, FSTL5, SMURF2P1, PDXDC2P, KCNK4, RP11-157L3.6, RP5-1059H15.1, NR2E3, RP11-23J9.6, FAM90A12, ZCCHC12, CA7, KRT18P31, R3HDML, LDC1P, SCAMP1, RP3-391O22.3, APOA4, AC007283.4, HMGN2P38, LMAN1L, OR2A4,
RP11-574K11.31, RFPL1, RP11-1223D19.2, DDN, ANKFN1, AC144568.4, RPL23AP51, RP11-343C2.9, RP11-553K23.2, SNX18P26, AC130709.1, KCNQ2, GLUD1P3, STRIP1, CR848007.2, PFN1P6, RP11-815J4.6, SLC17A6, FAM91A1, NKX6-2, DUXAP8, EVX1, RP11-605P22.1, CALCB

Transcription factor: ZNF154 (zinc finger protein 154)
